Organism: Mus musculus
Source: Enrichr library MGI Mammalian Phenotype Level 4 2024
Set type: genes associated with a phenotype
Resource: http://www.informatics.jax.org/

Genes (917):
Aars1 Abca1 Abcg5 Abl1 Ache Acp1 Acta1 Actb Actc1 Adam17 Adam22 Adamts10 Adamts17 Adamts18 Adar Adcy8 Adgrg6 Adk Aff1 Aff2 Afg3l2 Agpat1 Agpat2 Agrn Agt
Agtpbp1 Ahi1 Aifm1 Akap11 Akna Akt1 Aldh1a2 Aldob Alk Alpl Ank1 Ankrd46 Anp32b Ap1g1 Ap3d1 Apc Hap1 Aprt Aqp2 Ar Araf Arhgap35 Arhgap5 Arid1b Arid3a
Arid5b Arih2 Arl3 Armc5 Arpc3 Arrdc3 Arsb Ash1l Aspa Ass1 Asxl1 Atad1 Atcay Atf4 Atm Atox1 Atp1a3 Atp2b2 Atp6v0a4 Atp7a Atp8a2 B3glct Baz1b Bbs2 Bbs4
Bckdk Bcl2 Bcl6 Bclaf1 Bdnf Bicc1 Blmh Bmal1 Bmi1 Bmp5 Bmp6 Bmp7 Braf Brca2 Bscl2 Bsnd Bsx Ca2 Ca5a Cacna1a Cacna1h Cacna2d2 Cacnb4 Cacng2 Cadm1
Calm1 Camk2b Camsap2 Camsap3 Camta1 Cant1 Canx Capn5 Card14 Cask Casp3 Casp9 Casr Cbfa2t2 Cbs Cby1 Ccnd1 Ccp110 Cd74 Cdk2 Cdk4 Cdk5rap2 Cdkn1c Cdon Cdx2
Cebpa Celf1 Celf4 Celsr1 Cers1 Cfap45 Cfap65 Cfh Cfl2 Cftr Cga Chchd10 Chd1l Chd2 Chd7 Chn1 Chrd Chrm3 Chrna3 Chsy1 Cic Cisd2 Ciz1 Ckap5 Clcn1
Clcn7 Cldn7 Clec16a Clic5 Clmp Clps Cngb1 Cnpy2 Cnpy3 Cntn1 Cntnap1 Cntnap2 Col11a2 Col17a1 Col1a1 Col1a2 Col2a1 Col3a1 Col4a1 Col4a4 Col5a2 Col6a1 Colq Cops5 Coq9
Cpap Cpeb4 Cplx1 Crebbp Crebrf Csf2 Csgalnact1 Csnk2a1 Cst6 Ctbp1 Ctc1 Ctnnb1 Ctsa Ctsl Cul3 Cul4b Cux1 Cxcr2 Cxcr4 Cyp24a1 Cyp27b1 Cys1 Dab1 Dazap1 Dbh
Dcun1d1 Dcx Ddc Ddr2 Ddx46 Degs1 Dgat2 Dguok Dhcr24 Disc1 Dlg1 Dlg4 Dlk1 Dlx1 Dlx5 Dmd Dmrta2 Dnaaf2 Dnaaf5 Dnajc3 Dnajc30 Dnajc5 Dnmt3a Dnmt3b Donson
Dph1 Drc1 Drc2 Drd1 Drd2 Drg2 Dsg3 Dsg4 Dst Duox2 Dync1h1 Dyrk1a E2f4 Ebf1 Ebf2 Ebp Edaradd Edn2 Ednra Ednrb Efemp1 Egfr Egr1 Egr2 Ehd1
Eif2ak3 Eif4h Elf3 Eml1 En1 Enah Ep300 Epcam Eps15l1 Ercc1 Ercc2 Eri1 Esx1 Etv1 Evc Fancb Fancd2 Fanci Fbln1 Fbn2 Fbxl20 Fbxo11 Fech Fgf23 Fgfr1
Fgfr2 Fgfr3 Fgl2 Fig4 Fkbp8 Flnb Flvcr1 Fos Fosb Fosl2 Foxa2 Foxb1 Foxf2 Foxk1 Foxl1 Foxn1 Foxn3 Foxp2 Foxp3 Fras1 Fscn1 Fus Fzd2 G6pc1 Gabrb1
Gabrb3 Galc Galnt11 Gars1 Gata2 Gata3 Gba1 Gfap Gfi1 Ghr Gja1 Glg1 Gli2 Glis3 Glra1 Glrb Gnal Gnao1 GNAS-AS1 Gnb1 Gnb5 Gng13 Gnptab Golga2 Gpd2
Grhl1 Gria1 Gria2 Grid2 Grin2b Grip1 Grm1 Gsx1 Gtf2i Gtf2ird1 GULOP Gusb H2ax H3-3A Hacd1 Hax1 Hbegf Hcfc1 Hcn2 Hdac2 Hdac4 Herc2 Hey2 Hgs Hk1
HLA-DMA Hmbs Hmga2 Hmox1 Hmx1 Hnf1a Hnrnpd Hnrnph2 Hoxa13 Hoxb1 Hoxb2 Hoxb4 Hoxc13 Hoxc8 Hpn Hpse2 Hr Hs6st1 Hspa5 Htra2 Htt Hydin Ibsp Icmt Id1
Id2 Ids Ift38 Ift56 Igf1 Igf2 Ighmbp2 Ikzf1 Il2ra Il6st Inhba Ino80 Inpp4a Inpp5a Inpp5d Intu Invs Ip6k1 Irs1 Irx5 Itgb1bp1 Itpa Itpr1 Itsn1 Jag1
Jak1 Jun Kalrn Kat2a Kat6b Kcna1 Kcna2 Kcnab2 Kcnj10 Kcnj6 Kcnn2 Kcnq1ot1 Kcnq2 Kcnq3 Kcnt1 Kdm2b Kdm3b Kdm5a Kdm5c Kdm6a Keap1 Kif14 Kif1a Kif27 Kirrel1
Kitl Kl Klc1 Klf6 Klhl24 Klhl40 Kmt2a Kmt2d Kmt2e Kmt5b Kpna2 Kras Krt16 Krt25 L1cam Lactb2 Lama2 Lama5 Lamc1 Large1 Lbr Ldb3 Ldha Lef1 Lgi1
Lgi4 Lgr4 Lhx3 Lhx9 Lif Lifr Lig4 Lin28a Lin28b Lipi Lmna Lmod3 Lmx1a Loricrin Lpar1 Lpin1 Lrig2 Lrig3 Lrp4 Lrp6 Lrrc7 Ltbp3 Ltbp4 Ltn1 Lum Mad2l2
Maf Maml1 Manf Map1b Map3k4 Mapk1 Mapk8ip2 Marcks Matr3 Mbd5 Mbnl2 Mboat7 Mcidas Mcoln3 Mcu Mdfi Mecom Med1 Mefv Meg3 Megf8 Mesp2 Mex3a Mex3b Mex3c
Mfsd12 Mgp Mir140 MIR199A2 Mir205 Mir205hg MIR92A1 Mitf Mllt3 Mmp14 Mmp2 Mnt Mocos Mocs2 Mgat2 Msi2 Mta2 Psap Mtf2 Mtmr9 Mtor Musk Myb Mybl1 Mybpc1
Myl9 Myo10 Myo5a Myo6 Myo7a Myof Nbea Ncoa2 Ncoa3 Ndrg1 Ndufs4 Neb Nectin1 Nek1 Nemf Neurod1 Neurog2 Nfe2 Nfia Nfic Nfix Nfkb2 Nfkbia Ngf Ngfr
Nipbl Nisch Nodal Myc Nox3 Npas3 Npc1 Npepps Nphs2 Nppc Npr2 Npy6r Nr2c2 Nr2e1 Nr2f2 Nrdc Nrip1 Nrp1 Nrp2 Nsdhl Nsun2 Ntf3 Ntrk1 Ntrk2 Ntrk3
Oat Oca2 Odad4 Ophn1 Orai1 Ostm1 Otc Otp Otx2 Ovol1 P3h1 Pa2g4 Pafah1b1 Pah Pank2 Pappa2 Parp6 Patz1 Pax1 Pax3 Pax4 Pax5 Pax6 Pax7 Pax9
Pbx1 Pcbp4 Pcdh10 Pcdh15 Pck1 Pclo Pcsk1 Pdcd6ip Pdgfa Pdgfra Pdgfrb Pdia6 Pdpk1 Pdx1 Pepd Percc1 Pex10 Pex7 Ggt1 Phb1 Phc1 Phex Phf20 Phf6 Phip
Phospho1 Pias1 Picalm Pigv Pik3c2a Pik3r1 Pitx2 Pitx3 Pla1a Plcb1 Plcb4 Plcd1 Pld4 Plk2 Plxna2 Pmm2 Pogz Polb Poldip2 Pomgnt1 Postn Pot1a Pou1f1 Pou3f1 Pou3f2
Pou4f3 Ppard Ppib Ppm1d Ppp2r5c Prepl Prickle1 Prkce Pkd1 Prkn Rax Prkra Prop1 Prrx1 Psen1 Psmb10 Psmd11 Pten Pthlh Ptk2 Ptp4a2 Ptpn11 Ptpn2 Ptpn6 Ptpn9 Pmp22
Raf1 Rag2 Ranbp9 Rap1b Rbl1 Rbm47 Rc3h2 Rcan2 Recql4 Rela Relb Reln Rere Rfx2 Rgs10 Rgs7 Rhob Rims2 Rlf Rln1 Rln3 Rnf8 Rock2 Ror2 Rora Rorb
Rpl38 Rps21 Rps27l Rps6ka3 Rps6kb1 Rps7 Rreb1 Runx1 Runx2 Runx3 Sack1h Safb Satb1 Sbf1 Scap Cd36 Scd1 Scg5 Scn3a Scn8a Scn9a Scube2 Scube3 Scyl1 Sec61a1
Sema3a Sema3f Sf3b4 Sgce Sgpp1 Sgta Sh2b1 Sh3pxd2b Sidt2 Sik3 Sirt1 Sirt6 Six1 Skor2 Slc12a2 Slc12a5 Slc13a1 Slc17a5 Slc17a7 Slc18a2 Slc30a10 Slc30a5 Slc34a1 Slc35a3 Slc38a3
Slc39a14 Slc39a4 Slc44a2 Slc45a2 Slc4a1 Slc4a4 Slc5a3 Slc6a19 Slc6a3 Slc6a5 Slc7a10 Slc7a1 Slc9a1 Smad3 Smad7 Smarcad1 Smc6 Smn1 Smoc1 Smpd3 Snai2 Snap25 Snrpn Snx10 Snx5
Socs1 Sod2 Xdh Sos1 Sox18 Sox2 Sox6 Sp1 Sp3 Sp4 Sp6 Spag6 Spi1 Spry2 Spta1 Sptb Sptbn4 Src Add1 Srrm3 Ss18l1 Stat1 Stat3 Stim1 Stk36
Stra6 Strada Stx1b Sulf2 Sumf1 Surf1 Sv2a Sv2b Syngap1 Sypl2 T Tal1 Taok2 Tarbp2 Tasp1 Tbc1d4 Tbx10 Tbx15 Tbx3 Tcf3 Tcirg1 Tenm4 Tent5a Tet1 Tfam
Tfap2a Tfap2c Tg Tgfa Tgfb1 Tgif1 Tgm1 Th Thap4 Thoc1 Thrb THUMPD3-AS1 Tlr4 Tmcc2 Tmco1 Tmeff2 Tmprss6 Tnfaip3 Tnfrsf11a Tnfrsf11b Tnfsf11 Tnip1 Tnni2 Tnnt3 Top2b
Topors TP53BP2 Tph2 Tpo Traf2 Traf3 Traf6 Trex1 Trip13 Trp53 Trp53bp1 Trp73 Trpc3 Tshr Ttc8 Twist1 Twsg1 Tyrp1 Ubap2l Ubb Ube2j1 Ube3b Ulk4 Unc5c Usf2
Usp14 Vac14 Vamp1 Vax2 Vcp Vdr Vegfa Vgf Vgll4 Vldlr Wasf1 Wdr1 Wfs1 Wnt2 Wnt5a Wwox Wwp2 Wwtr1 Xrcc5 Xrcc6 Xylt1 Ywhaz Zbtb20 Zcchc8 Zdbf2
Zdhhc13 Zeb1 Zfhx3 Zfp36l2 Zfp385a Zfp423 Zfp467 Zfp521 Zfyve27 Zmpste24 Zmynd10 ZNF384 ZNF469 Zranb1

Gene set: Decreased Body Size MP:0001265
